PD129138
Homo sapiens, Probes & Drugs

Targets (6):
- CACNA1D (calcium voltage-gated channel subunit alpha1 D): biochemical pActivity 5.82
- CACNA1C (calcium voltage-gated channel subunit alpha1 C): biochemical pActivity 5.82
- CACNA1S (calcium voltage-gated channel subunit alpha1 S): biochemical pActivity 5.82
- CACNA1F (calcium voltage-gated channel subunit alpha1 F): biochemical pActivity 5.82
- SSTR3 (somatostatin receptor 3): biochemical pActivity 8.69
- KCNH2 (potassium voltage-gated channel subfamily H member 2): cellular pActivity 6.75
